# acute stress disorder

Organism: Caenorhabditis elegans
Source: Alliance of Genome Resources disease annotations
Evidence codes: IEA electronic annotation

An anxiety disorder that has symptom flashbacks, has symptom bad dreams, has symptom frightening thoughts, has symptom avoidance or has symptom hyperarousal of PTSD occurring within one month of a traumatic experience as Acute Stress Disorder or ASD.

Associated genes (5):
- ace-3 (Carboxylic ester hydrolase): marker via orthology, IEA based on Ache (Rno)
- ace-1 (Acetylcholinesterase 1): marker via orthology, IEA based on Ache (Rno)
- tph-1 (Biopterin-dependent aromatic amino acid hydroxylase family profile domain-containing protein): implicated via orthology, IEA based on Tph2 (Rno)
- ace-4 (Carboxylic ester hydrolase): marker via orthology, IEA based on Ache (Rno)
- ser-1 (G-protein coupled receptors family 1 profile domain-containing protein): implicated via orthology, IEA based on Htr2a (Rno)

Further genes annotated to more specific terms (9):
ced-9, hsp-3, hsp-4, nmr-2, npr-24, npr-28, pdi-3, unc-44, W08F4.3

Identifier: DOID:6088
Synonyms: acute stress disorders; acute stress disorders, traumatic; acute stress reaction; traumatic stress disorder; traumatic stress disorders
Parent terms: is a anxiety disorder; is a Trauma and Stressor Related Disorders
Child terms with annotated genes: post-traumatic stress disorder (10)
